Relations of Homo sapiens AVP in MSigDB transcription factor motif sets, through Pathway Commons

AVP has its expression controlled by GFI1; JUN; MYC; SMAD4.